Mayaro virus (strain Brazil): curated Gene Ontology annotations
Source: UniProt-GOA
Evidence codes: EXP inferred from experiment; ISS sequence or structural similarity

host cell Golgi apparatus (cellular component, GO:0044177)
- Q8QZ72 (Structural polyprotein): located in, ISS

host cell cytoplasm (cellular component, GO:0030430)
- Q8QZ73 (Polyprotein P1234): located in, ISS
- Q8QZ72: located in, ISS

host cell cytoplasmic vesicle membrane (cellular component, GO:0044162)
- Q8QZ73: located in, ISS

host cell endoplasmic reticulum (cellular component, GO:0044165)
- Q8QZ72: located in, ISS

host cell nucleus (cellular component, GO:0042025)
- Q8QZ73: located in, ISS
- Q8QZ72: located in, ISS

host cell plasma membrane (cellular component, GO:0020002)
- Q8QZ73: located in, ISS
- Q8QZ72: located in, ISS

virion membrane (cellular component, GO:0055036)
- Q8QZ72: located in, ISS

ATP hydrolysis activity (molecular function, GO:0016887)
- Q8QZ73: enables, EXP PMID:34944018

mRNA 5'-triphosphate monophosphatase activity (molecular function, GO:0140818)
- Q8QZ73: enables, ISS

poly(A) RNA polymerase activity (molecular function, GO:1990817)
- Q8QZ73: enables, ISS

ribonucleoside triphosphate phosphatase activity (molecular function, GO:0017111)
- Q8QZ73: enables, ISS

symbiont-mediated suppression of host toll-like receptor signaling pathway (biological process, GO:0039722)
- Q8QZ72: involved in, ISS
